# glucan metabolic process

Organism: Gallus gallus
Source: Gene Ontology annotations
Aspect: biological process
Evidence codes: IEA electronic annotation

The chemical reactions and pathways involving glucans, polysaccharides consisting only of glucose residues.

Genes annotated directly (1):
- GBE1 (1,4-alpha-glucan branching enzyme 1): involved in, IEA

Further genes annotated to more specific terms (25):
- STBD1 (starch binding domain 1)
- GAA (alpha glucosidase)
- PRKAG2 (protein kinase AMP-activated non-catalytic subunit gamma 2)
- AGL (amylo-alpha-1, 6-glucosidase, 4-alpha-glucanotransferase)
- NHLRC1 (NHL repeat containing E3 ubiquitin protein ligase 1)
- ATG3 (autophagy related 3)
- NR1D1 (nuclear receptor subfamily 1 group D member 1)
- RB1CC1 (RB1 inducible coiled-coil 1)
- PHKA2 (phosphorylase kinase regulatory subunit alpha 2)
- GINS4 (GINS complex subunit 4 (Sld5 homolog))
- PYGB (phosphorylase, glycogen; brain)
- PHKA1 (phosphorylase kinase regulatory subunit alpha 1)
- PYGL (phosphorylase, glycogen, liver)
- UGP2 (UDP-glucose pyrophosphorylase 2)
- GYG2 (glycogenin 2)
- PPP1R3C (protein phosphatase 1 regulatory subunit 3C)
- PHKG1 (phosphorylase kinase catalytic subunit gamma 1)
- GYG1 (glycogenin 1)
- EPM2A (epilepsy, progressive myoclonus type 2A, Lafora disease (laforin))
- WDR45B (WD repeat domain 45B)
- PHKB (phosphorylase kinase regulatory subunit beta)
- GYS2 (glycogen synthase 2)
- GABARAPL1 (GABA type A receptor associated protein like 1)
- WIPI2 (WD repeat domain, phosphoinositide interacting 2)
- ATG2A (autophagy related 2A)

Identifier: GO:0044042
Synonyms: glucan metabolism
Parent terms: is a polysaccharide metabolic process
Child terms with annotated genes: glycogen metabolic process (26); glucan biosynthetic process (11); glucan catabolic process (13)
